# thyroid gland

Organism: Rattus norvegicus
Source: TISSUES (Jensen lab), knowledge channel; confidence from 1 to 5
Aspect: BrendaTissueOBO

A two-lobed endocrine gland found in all vertebrates, located in front of and on either side of the trachea in humans, and producing various hormones, such as triiodothyronine and calcitonin.

Genes annotated directly: confidence 4, UniProtKB-RC (9):
- Akap1 (A-kinase anchoring protein 1)
- Cdk2 (cyclin dependent kinase 2)
- Duox2 (dual oxidase 2)
- Ero1a (endoplasmic reticulum oxidoreductase 1 alpha)
- Nup62 (nucleoporin 62)
- Pax8 (paired box 8)
- Rxrb (retinoid X receptor beta)
- Slc5a5 (solute carrier family 5 member 5)
- Stk3 (serine/threonine kinase 3)

Further genes annotated to more specific terms (2):
Pth Slc20a1

Identifier: BTO:0001379
Parent terms: is a endocrine gland; part of throat
Child terms with annotated genes: parathyroid gland (2)
